chorioretinitis
Homo sapiens, Alliance of Genome Resources disease annotations

Inflammation of the choroid in which the sensory retina becomes edematous and opaque. The inflammatory cells and exudate may burst through the sensory retina to cloud the vitreous body.

Identifier: DOID:8886
Synonyms: Chorioretinitides; Choroidoretinitis; Retinochoroiditis
Parent terms: is a choroiditis; is a retinitis
Child terms with annotated genes: birdshot chorioretinopathy (2)
Evidence codes: IAGP association of genotype and phenotype; IEP expression pattern

Associated genes (4):
- COL2A1 (collagen type II alpha 1 chain): implicated, IAGP PMID:18523590
- CXCL8 (C-X-C motif chemokine ligand 8): marker, IEP PMID:17488320
- IL10 (interleukin 10): implicated, IAGP PMID:18436829
- IL6 (interleukin 6): implicated, IAGP PMID:23336844

Further genes annotated to more specific terms (2):
HLA-B, IL2
